Organism: Homo sapiens
Source: Harmonizome dataset Pathway Commons Protein-Protein Interactions
Set type: interacting protein
Association: protein-protein associations from low-throughput or high-throughput protein-protein interaction data
Measurement: association by data aggregation

Genes (8):
RNF43, ZNRF3, DKK1, RSPO4, LGR4, RSPO3, LRP6, RSPO2

Gene list: RSPO1
R-spondin 1. This gene encodes a secreted activator protein with two cysteine-rich, furin-like domains and one thrombospondin type 1 domain. The encoded protein is a ligand for leucine-rich repeat-containing G-protein coupled receptors (LGR proteins) and positively regulates the Wnt signaling pathway. In mice, the protein induces the rapid onset of crypt cell proliferation and increases intestinal epithelial healing, providing a protective effect against chemotherapy-induced adverse effects. Alternative splicing results in multiple transcript variants. [provided by RefSeq, Apr 2014] (NCBI Entrez Gene Database, 284654)
Link: http://www.ncbi.nlm.nih.gov/gene/284654
